Organism: Schizosaccharomyces pombe
Source: PomBase single-locus phenotype annotations

Genes whose perturbation gives this phenotype (2):
- res2 (MBF transcription factor complex subunit Res2): res2delta (deletion, transcript expression level) PMID:7909513
- rst2 (DNA-binding transcription factor, glucose starvation sensing, Rst2): rst2delta (deletion, quantitative PCR) PMID:19056896

Further genes annotated to more specific terms (4):
atf1, frp1, thi1, thi5

Phenotype: abolished transcription during vegetative growth
A cellular process phenotype observed in the vegetative growth phase of the life cycle in which transcription does not occur. All genes, or a specific subset of genes, may be affected.
Identifier: FYPO:0001443
Synonyms: transcription abolished during vegetative growth
Parent terms: is a decreased transcription during vegetative growth; is a abolished transcription
Child terms with annotated genes: abolished transcription during iron starvation (1); abolished transcription from RNA polymerase II promoter (4)
